# GO0070995 nadph oxidation

Organism: Homo sapiens
Source: miEAA, miRWalk GO mature

microRNAs (4):
- hsa-miR-455-3p
- hsa-miR-30a-5p
- hsa-miR-744-5p
- hsa-miR-320a-3p
